# Ramond-Elliott neurodevelopmental syndrome

Organism: Drosophila melanogaster
Source: Alliance of Genome Resources disease annotations
Evidence codes: IEA electronic annotation

An autosomal dominant intellectual developmental disorder characterized by global developmental delay, hypotonia, delayed walking or inability to walk, impaired intellectual development that is usually severe, and poor or absent speech that has material basis in heterozygous mutation in the TRA2B gene on chromosome 3q27.

Associated genes (1):
- tra2 (transformer 2): implicated via orthology, IEA based on TRA2B (Hsa)

Identifier: DOID:0070715
Parent terms: is a autosomal dominant intellectual developmental disorder
